Organism: Homo sapiens
Source: ChEA3 tissue library, prostate
Content: genes co-expressed with the factor in samples of this tissue

Co-expressed genes (300):
GPR55, AC090958.5, NT5C1B, ACMSD, RP13-512J5.1, RMDN2, CCRL2, HOXD3, RP11-690I21.3, AC007389.1, C3orf86P, GHRL, SP140, UBE2FP1, CCR3, STAT4, ESPNL, FTOP1, CLEC4F, ADGRF3, CATSPERE, LBX2, RPL23AP32, HOXD1, OR7E91P,
CIMIP2C, NDUFAF4P3, AC006011.4, RP11-401N16.2, MED28P3, MATN3, SNX25P1, SNTG2, AC092798.2, TNFAIP6, LIMS3, RP11-488L18.3, ASPRV1, TACR1, AC007283.4, HOXD4, GPAA1P2, PJVK, RP11-694I15.7, DNAJC19P5, CXCR2P1, RP11-724O16.1, NONOP2, GJC2, XXCOS-LUCA11.5,
ECEL1, OXER1, KRT8P15, GRIP2, SSUH2, ERICH2, ZKSCAN7, AC097359.2, CFAP65, PLB1, MTND5P25, ABCG5, CDK15, LYG1, ANKRD53, SNORC, POMC, HMGB1P31, UCN, ZPBP2, RFX8, AC093162.5, RPSAP18, RP11-111H13.1, RPL23AP34,
AXDND1, CPO, KCNK2, AC140076.1, M1AP, GCKR, KLHDC8A, LCT, AC093142.2, AP000705.8, AC008074.5, SLC23A3, RP11-739N20.3, MAP10, MAP3K19, MRPS18AP1, ARHGEF33, DUSP5P1, PLCL2, ICOS, ECEL1P2, FAHD2CP, MIX23P3, RP11-287D1.3, RPL23AP18,
RPL23AP36, AC121251.1, AC108463.2, MTCO1P17, VAX2, OR2L13, LEFTY2, CATSPERT, FAM228A, NXPH2, RP11-395P16.1, INKA1, RP11-301M17.1, RP11-565J7.1, ANKRD18DP, AC073410.1, AC105402.2, FCF1P2, MTND5P27, AC105402.3, ZMYND10, AC007279.2, CHCHD2P5, FUCA1P1, RP11-290P14.2,
POLHP1, HMGB1P27, COL6A6, RP11-1029M24.4, MTCO1P21, SIX2, RUFY4, MTATP6P16, CDH9, MTATP6P17, MTND3P2, NLRC4, AC213203.1, FKBP1B, RP11-195C7.3, RP11-495P10.10, MTATP6P26, RP11-562I5.1, NRADDP, SMARCE1P6, SPMIP3, AC073415.2, COX6CP14, KIF9, RP13-1056D16.2,
RP11-690I21.1, RDH8, RPL18AP7, NBPF5P, MTND4P23, AC125238.3, DPPA2P2, MTND5P35, RP11-426K3.1, CCDC181, MTCO2P16, DNAJC27, TMEM81, CAMKMT, RP11-29H23.6, HTR2B, CRYBA2, AC131097.4, AC094019.4, AC109829.1, RPSAP16, HMGB1P3, FCRLA, AC006461.2, PRR13P1,
RPL21P32, LINC00431, RP11-586E1.1, RBM44, AC011742.3, MTND5P14, RP11-365O16.5, AC013267.1, AL450992.6, AC144568.4, AGPS-DT, CKS1BP3, ATP5MC2P3, RP11-348H3.2, RP11-456P18.2, ZNF501, MTND4P26, PDCL3P6, SLC6A1, MTND5P24, NHLH1, AC016700.6, CHRND, HSD17B7P1, ARPC3P2,
ULK4, RP11-479F13.1, LCE5A, TNN, UPP2, HMGN2P20, ENTPD3, UCN2, ASS1P2, TRIM17, HNRNPA1P59, AC097523.1, ACVR1C, RP11-562I5.2, OR2W3, NPR1, AC009336.19, MTCO2P17, VSX1, AC074117.13, RPL23AP23, PRLH, CCR5, KRABD1, VPS26BP1,
COL5A2, MTCO3P17, SLAMF1, AC009303.3, TTC32, ABCG8, TRIM67, BOLA2P2, FMO3, RP11-6L6.2, PPP2R2DP1, GPR75-ASB3, RPS7P1, LMO7DN, RP11-349N19.2, TSNAX-DISC1, HYAL1, RP11-46A10.8, SNX18P4, HDAC1P2, PGAM1P4, PTPRVP, AC068279.3, MKRN2OS, MTND5P18,
EMX1, EEF1B2P7, NAB1, SEC13P1, TMEM169, VSTM1, DMRTC2, ENO1P1, ZCWPW2, AC005042.2, MTND4P11, RP5-1087E8.2, TMEM198, SNRK, PHB1P11, PLGLB1, NHLH2, CTLA4, PROKR1, DHX57, FCRLB, SLC22A14, AC110299.5, CTA-215D11.4, RBKS,
FAM78B, FASLG, CNIH3, AKR7A2P1, CMTM8, CTD-2248H3.1, PP2D1, GS1-304P7.2, WDR48, AC108938.5, CTA-253N17.1, RP11-173A6.2, RPL34P6, BTC, PFN4, WDSUB1, CLXN, AC064836.3, RP5-926E3.1, API5P2, RP11-537E18.1, MTND5P8, CLRN1, HAPLN2, ZNF502

Transcription factor: ZNF860 (zinc finger protein 860)
